Organism: Rattus norvegicus
Source: PathWhiz, Enrichment Map gene sets
Note: members projected from human orthologs

Genes (18):
F12 F8 F2 Ggcx Plg F13b Fgb F7 Klkb1 F3 Vkorc1 Col1a1 Fgg F9 F13a1 F10 Plat Fga

Pathway: Phenprocoumon Action Pathway
Identifier: PW000314
